# MMADHC

Organism: Homo sapiens
Source: miEAA, miRTarBase mature

microRNAs (28):
- hsa-miR-106b-5p
- hsa-miR-1272
- hsa-miR-1277-5p
- hsa-miR-1322
- hsa-miR-190a-3p
- hsa-miR-223-5p
- hsa-miR-297
- hsa-miR-3662
- hsa-miR-379-3p
- hsa-miR-380-3p
- hsa-miR-411-3p
- hsa-miR-448
- hsa-miR-4495
- hsa-miR-4666a-5p
- hsa-miR-4711-3p
- hsa-miR-4789-3p
- hsa-miR-4789-5p
- hsa-miR-5011-5p
- hsa-miR-511-3p
- hsa-miR-5580-3p
- hsa-miR-567
- hsa-miR-574-5p
- hsa-miR-577
- hsa-miR-586
- hsa-miR-633
- hsa-miR-6867-5p
- hsa-miR-8485
- hsa-miR-95-5p
